B581
Homo sapiens, DSigDB

Evidence: PubChem bioassay activity

Targets (3):
- EHMT2 (euchromatic histone lysine methyltransferase 2): Potency 19.9526 uM
- MAPT (microtubule associated protein tau): Potency 25.1189 uM
- VDR (vitamin D receptor): Potency 8.9125 uM; Potency 35.4813 uM
